Organism: Homo sapiens
Source: Enrichr library DisGeNET
Set type: genes associated with a disease
Resource: https://www.disgenet.org

Genes (9):
BRAF, CHST3, CILK1, DYM, FUCA1, MAP2K1, PTPN11, TRAPPC2, XYLT2

Set: Shield chest
